negative regulation of DNA endoreduplication
Bos taurus, Gene Ontology annotations

Any process that stops, prevents, or reduces the frequency, rate or extent of DNA endoreduplication.

Identifier: GO:0032876
Synonyms: down regulation of DNA endoreduplication; down-regulation of DNA endoreduplication; downregulation of DNA endoreduplication; negative regulation of DNA endoreplication; negative regulation of DNA re-duplication
Parent terms: is a negative regulation of cell cycle process; is a regulation of DNA endoreduplication; is a negative regulation of DNA-templated DNA replication
Regulates: negatively regulates DNA endoreduplication
Aspect: biological process
Evidence codes: IEA electronic annotation

Genes annotated directly (1):
- FBXO5 (F-box protein 5): involved in, IEA
